# Androgen Receptor Signaling Pathway WP1348

Organism: Danio rerio
Source: FishEnrichr library WikiPathways 2018
Set type: genes taking part in a curated pathway

Genes (81):
rchy1 gtf2f1 etv5a ran esr1 map2k1 rac3a cdk7 ghra hmgb2a hmgb1a cdc25b casp8 pias2 igf1 kat7b ccnd1 raf1a stub1 ncoa2 nr2c2 ptenb ccne1 rad54l2 ctnnb1
atf2 senp1 svila gtf2h1 src calr tmf1 ar ncoa3 ube2ib runx2a pxna ep300a ccnh uxt rnf14 kat2b tgif1 ywhah casp7 mapk1 cav1 pou2f1b jun rb1
flna slc25a4 nr0b2a prmt1 il6st ncor2 smad4a tle5 mdm2 gapdh rnf4 sp1 cdk9 stat3 cdk1 ranbp9 hdac1 nr3c1 pias4a ncoa1 rela smad3b psmc3ip tp53 ncoa4
kat5b nsd1b ube3a patz1 gtf2f2a ctdp1
